Disease: benign Samaritan congenital myopathy
Species: Homo sapiens
Database: GenCC gene-disease validity submissions
Identifier: MONDO:0017936

Genes (1):
- RYR1 (ryanodine receptor 1): supportive (autosomal recessive, Orphanet) PMID:22752422
